Gene set: Natural Killer Cell Liver Human
Species: Homo sapiens
Database: Enrichr library CellMarker 2024
Set type: marker genes of a cell type
Resource: http://bio-bigdata.hrbmu.edu.cn/CellMarker/

Genes (18):
- CD69 (CD69 molecule)
- CD7 (CD7 molecule)
- CXCR6 (C-X-C motif chemokine receptor 6)
- CX3CR1 (C-X3-C motif chemokine receptor 1)
- GZMB (granzyme B)
- EOMES (eomesodermin)
- KIR2DL1 (killer cell immunoglobulin like receptor, two Ig domains and long cytoplasmic tail 1)
- KLRK1 (killer cell lectin like receptor K1)
- NKG7 (natural killer cell granule protein 7)
- GNLY (granulysin)
- KLRD1 (killer cell lectin like receptor D1)
- NCAM1 (neural cell adhesion molecule 1)
- FCGR3A (Fc gamma receptor IIIa)
- HLA-E (major histocompatibility complex, class I, E)
- ITGA5 (integrin subunit alpha 5)
- KLRF1 (killer cell lectin like receptor F1)
- KLRC2 (killer cell lectin like receptor C2)
- SELL (selectin L)
